Organism: Homo sapiens
Source: ChEA3 tissue library, cervix
Content: genes co-expressed with the factor in samples of this tissue

Co-expressed genes (300):
GSG1L, RPSAP48, RIMKLBP1, SLCO1A2, RP11-484L7.1, SPMIP5, TRDMT1, AC010886.2, VMAC, FAM124A, ZC2HC1C, OR8B7P, NEK10, ANKS4B, KLHL30, NEUROD1, SNX15, ITPRIPL1, IL12RB1, HNF4A, SARDH, MS4A10, AC002310.17, ASGR1, SLC36A3,
DAPL1, NOVA2, DOK2, LIN52, RP11-15G8.1, DCAKD, GSDMA, RP11-266L9.1, BTBD7P1, UBE2D4, LRRFIP1P1, GPM6B, TSPOAP1, FRMPD1, RNFT2, GNG3, PRR15L, PODNL1, WBP2NL, AFMID, MED15P9, RBM20, ADAM5, SLC26A4, ZSWIM1,
AC083899.1, VWA5B1, GRIA4, AC013470.6, AC010287.1, ARHGAP44, MIR9-1HG, PAX5, MOGAT3, SHOX, KICS2, RP11-44M6.3, RHD, HTATSF1P1, RBM23, TIPE1, GLRA1, DCLRE1C, ZNF483, NEK8, NANOG, RAD54L2, TBX6, DNAH2, KCNMB4,
ICAM2, CABYR, GPR83, CTD-2521M24.13, CEBPZOS, ADRB1, TRIM67, RP11-451G4.2, CRPPA, AICDA, VRK3, AC005086.2, RPL21P135, FKBP9P1, TDRD12, CDH7, ZNF546, PPIL6, RP11-475E11.9, HMGN1P16, RP5-928E24.4, SIX3, RPS3AP46, RND2, MYADML,
PDE11A, AP1M1, USP27X, DNAJB5P1, KLK2, RP11-638L3.4, CT45A8, RP11-350G24.2, CT45A9, ZNF280B, RNF5P1, DLX6, BCLAF1P2, ZNF688, ZNF683, DPP6, OR2A2, ATP5MC2P4, GPLD1, MYO3B, RP4-569D19.5, KRT18P36, HABP2, ZNF570, RP11-288C17.1,
RP11-788M5.3, KRT42P, DPY19L1P1, GAPDHP68, PDILT, RP11-1021N1.1, NIFKP4, PAK5, MMACHC, RP1-203P18.1, CD3G, CBX3P9, FOXJ1, RPL22P11, RP11-354K4.1, NOS1, CACNA1D, RPSAP6, IBA57, EMCN, MTX1LP, LRRC27, GON4L, GNRHR2P1, SNX27,
HEPACAM, LRRC4C, RND1, SCRG1, MS4A4E, HMGB3P24, CNGB1, RPS2P45, ICA1L, GPR35, ZSCAN4, U2AF1L4, RP11-325O24.5, ELAVL3, RP11-820K3.2, IRX2, SPATA4, F8A2, CTD-2062F14.2, H2BC26, LYPD4, SLC25A48, RP11-349N19.2, AC008686.1, ANKRD13D,
SHANK1, SHROOM1, AC091493.1, CD180, ZNF385D, AC000367.1, BTN3A2, ITGAD, MAPRE2, ENPP1, CELF4, RPL7AP66, CELF5, RP11-154D6.2, GDF5, ANKRD45, EIF3EP2, DPF3, MIGA1, B9D2, RBM22P2, CALHM1, FAM234B, ZNF286B, ZNF333,
SGSM1, ZNF792, POU2F3, ASPRV1, PIGX, GLDN, MORN3, KLHDC1, RP11-717K11.2, USF1, KB-1980E6.2, GCM1, ABC13-48559800H2.1, DHRS1, RP11-483G21.3, TNFRSF13C, STRC, SLC22A2, AMER3, PER2, HMGN1P14, ZNF66, LRRC37A, RBM43, TPI1P1,
NUDT4B, NUDT4P2, OPRK1, PPIE, ZNF284, CNDP1, NEK5, CDH4, TBR1, SLC48A1, SAMD15, TLCD2, LLNLF-187D8.1, RP11-680E19.1, RP11-123C21.2, SLC35G5, ELAPOR1, RDH5, CACNA1A, PPARA, PPIAL4G, CD160, TCEANC, SERAC1, RAB12,
NKX3-1, ANKS1B, DAW1, PPARG, CSF2RA, KLHL26, FIS1, SFI1, COMP, FBXL17, FOXP2, ZNF514, PDLIM3, MUC17, UBTFL11, TFAP4, SYCE1L, SNAPC3, RNF122, CTC-479C5.12, RP11-29H23.5, PMF1-BGLAP, AC006509.7, CTD-3105H18.18, CT55,
CACNA1E, THRB, BROX, STRIP2, SRL, FOXB1, IPO8P1, POPDC2, NOG, CFAP157, METTL16, ME2, AC004386.4, MIX23, TMEM239, SLX4, CRB1, FAM110D, CDKL1, ADAMTS18, EBF1, PSG2, KCNT1, AP005901.1, SRSF4

Transcription factor: ZSCAN22 (zinc finger and SCAN domain containing 22)
